Organism: Homo sapiens
Source: ChEA3 tissue library, osteoblast
Content: genes co-expressed with the factor in samples of this tissue

Co-expressed genes (300):
ESAM, MBOAT7, NRBF2P3, RUNDC1, CD40, RP11-80H5.5, PTPRN2, AC022182.2, DDX11L10, LETM1P2, SLC4A3, PSG1, SLC16A3, PRKCD, BCL2L1, UNC119, PPME1, AANAT, LHX9, COX7BP1, RAP1GAP2, PHF1, PLEKHA3P1, SVIL, SLC6A15,
RAC2, ACER2, RAB17, NAA40, SGIP1, DPY19L2, RCN1P2, ZFYVE27, HAPLN4, PRKRIP1, STYK1, PRR29, GPR75-ASB3, RP11-326E7.1, ZNF274, RASD2, RPL5P12, GRINA, FAM162B, ST13P3, CITED4, SLC25A6P2, RP11-613M10.9, TMEM259, LDHAP3,
ITIH3, NXPH3, DDX24, LDOC1, MIEF2, RP11-371E8.4, CTD-2012B7.1, HSBP1L1, EPOR, PRKAR1B, MTND2P28, FHOD3, CTA-714B7.4, RP11-415K20.1, SLC9A1, MAPK3, ARAP3, PAMR1, AC005559.3, TRBV5-8, AC072052.7, IKBKB, TRBV12-4, GPN2, RP4-641G12.4,
RP11-419N10.5, DCLK2, CLASRP, RAP1BP3, ACADVL, KLHL17, RPRD1B, STARD5, DEDD2, LIMS4, RP11-147B8.1, MYPN, MFSD12, PRDM8, RP11-278C7.2, SLC7A6OS, DLG4, KRT18P68, TOR4A, PBX2, PSG4, INPP4B, EEF1GP1, PRICKLE4, AC006486.9,
EEF1A1P19, CNOT3, SLFNL1, RP11-96L14.7, AC105399.2, MTND6P18, CDKN1A, TMEM130, NLGN2, GAPDHP40, ACTBP8, A4GNT, HOXC11, IER5, RIPK3, AC255361.1, SHROOM1, ANKRD20A9P, MTND4P12, GALNT6, KRT18P20, RPL24P4, PPP6R1, OTUD5, GATD1,
EIF3CL, PSG3, PARP3, HOXA1, SIPA1L3, KCNC3, WNK4, SLX1B, RP11-886H22.1, FAH, RPSAP69, ARL2-SNX15, LDHAP7, AL672296.1, SRPK3, SUSD2, CHCHD2P8, YBX1P6, FJX1, CD68, ATP6V0C, IL7R, IL17C, ABCF3, BAIAP2L1,
TNFRSF11B, PCYOX1L, EEF1DP1, RPS4XP22, STXBP1, SNRNP70, RP11-151H2.3, SNAPC4, SNCG, HSP90AB2P, GSTT2, TNK2, AC025335.1, MTCO1P22, SGSH, PAQR7, SERPINE2, VEPH1, ADAMTS7P1, TM6SF2, SHFL, ZNF725P, ERN1, TMEM35A, RPL13AP23,
PI4KAP2, ALDOAP2, HSPD1P1, RP11-973N13.2, WBP2, ZDHHC23, SH2B2, FAM167A, HHAT, GMPR, CEACAMP8, ITGA3, ACVR1B, GREM1, HIF1AN, CBARP, RP11-259P6.3, EEF1A1P13, FBXL19, KIAA2013, ZBTB38, APLP1, RPS3AP50, SLC29A1, SACK1G,
TGFBR3L, TSPAN14, RP5-1187M17.10, MESTP1, HMGB1P4, MAPK13, NCKAP5, AC007919.18, ARHGAP42P2, RBM17P4, TJAP1, RP11-134K1.2, GALR2, SNHG28, BCKDK, RP11-435F17.1, RPL37P1, GPAA1P1, IRF9, SAPCD1, RAPGEF4, EEF1A1P29, PDLIM1, SYTL5, NIT1,
RTL5, CTD-2224J9.8, VPS33B, MSMP, RP11-665C16.9, TMEM63B, RP11-137J7.3, HOXC4, RP11-889L3.4, FTH1P23, RP11-324J13.1, HSPA8P8, NHLH1, TPI1P1, FO538757.2, RP11-691N7.6, IL4I1, RPL4P2, NECTIN2, ABLIM2, SLC1A1, AC016716.1, GOT2P2, RP11-94D20.1, HSP90AB3P,
ATP2C2, RP11-93M12.1, CCDC74A, CTA-313A17.3, WNT6, RPL23AP12, SLC25A20P1, GAPDHP1, PFKL, TTC31, AKAP8L, RAPGEF3, PRKD2, SPACDR, CDH24, BHLHE41, ACTBP2, RP11-77K12.1, MT2A, RFX1, HIP1R, HNRNPA1P26, ALDOA, ANXA2P1, ZG16B,
UPF1, AC254560.1, PXN, RP11-420H19.3, HFE, SAMD3, AMPD3, RP11-72I8.2, CTD-2666L21.3, CETP, FOXG1, E2F4, POM121C, EDN2, CLEC11A, PTBP1P, CHRNA3, RELN, ALOXE3, PARP12, PRRT3, DNMBP, SHB, FTLP17, SCAF1

Transcription factor: ATOH7 (atonal bHLH transcription factor 7)
